# abnormal vomeronasal organ physiology

Organism: Mus musculus
Source: Mouse Genome Informatics, Mammalian Phenotype annotations of single-gene genotypes

any functional anomaly of the tubular, crescent-sensory organ with a luminal epithelium that contains chemosensitive receptor cells with microvilli that are thought to detect pheromones and transmit signals to the remainder of the accessory olfactory system; the organ lies at the base the nasal cavity and is split into two, separated by the nasal septum

Genes whose perturbation gives this phenotype (1):
- Vmn2r116 (vomeronasal 2, receptor 116): Vmn2r116<tm1.1Ktou>/Vmn2r116<tm1.1Ktou> PMID:30367054

Further genes annotated to more specific terms (5):
- Fpr3 (formyl peptide receptor 3)
- Nrp2 (neuropilin 2)
- Plcb2 (phospholipase C, beta 2)
- Trpc2 (transient receptor potential cation channel, subfamily C, member 2)
- Vmn2r26 (vomeronasal 2, receptor 26)

Identifier: MP:0013596
Synonyms: abnormal Jacobson organ physiology; abnormal Jacobson's organ physiology; abnormal organon vomeronasale physiology; abnormal organum vomeronasale physiology; abnormal VNO physiology
Parent terms: is a abnormal somatic nervous system physiology
Child terms with annotated genes: abnormal vomeronasal sensory neuron physiology (5)
